PMC8904372-10552 2021 1543 MOESM1 ESM.doc-0-SALL4 SALL4
Homo sapiens, Enrichr library Rummagene transcription factors

Study: PMC8904372
Set type: gene sets mined from supplementary tables of open-access papers
Resource: https://rummagene.com/

Genes (42):
AGRP, AKAP4, AKR1C1, AKR1C2, AKR1C3, AKR1C4, CACNG8, CCDC78, CLDN16, CLEC5A, COL11A1, COMP, CST5, CSTL1, CXCL17, DHRS2, EPHX4, FABP6, FBXW12, FGF17, FOXQ1, GAD1, GSC, IFITM5, IFNE,
KRT80, LY6G6F, MMP7, PGBD1, PGBD2, PGC, POU3F2, PTRH1, RAD51AP2, RP1, SMCO2, STRA6, TAL2, TMEM40, TNNT2, TRIM72, TTLL9
